Organism: Candida albicans SC5314
Source: Gene Ontology annotations
Aspect: biological process
Evidence codes: IBA biological aspect of ancestor

Genes annotated directly: involved in, IBA (4):
- CAALFM_C602720CA (uncharacterized protein)
- CAALFM_C603520CA (uncharacterized protein)
- PEP3 (tethering complex subunit)
- VPS11 (tethering complex subunit)

Further genes annotated to more specific terms (40):
C6_01020W_A, CAALFM_C100660CA, CAALFM_C102510WA, CAALFM_C111250WA, CAALFM_C113690CA, CAALFM_C402340WA, CAALFM_C504150CA, CAALFM_C504170WA, CAALFM_C600240CA, CAALFM_C701740CA, CAALFM_CR04410WA, FZO1, JEM1, KAR3, KAR5, MGM1, NAG6, PEP12, SAC1, SEC22, SEC4, SEC9, SSO2, SYN8, TIP1,
TLG2, USO1, USO5, VAM3, VAM6, VPS1, VPS16, VPS22, VPS3, VPS41, VPS8, VRP1, VTI1, YPT31, YPT72

GO term: organelle fusion
The creation of a single organelle from two or more organelles.
Identifier: GO:0048284
Parent terms: is a organelle organization
Child terms with annotated genes: karyogamy (7); mitochondrial fusion (3); organelle membrane fusion (25); vacuole fusion (9)
